# srpk2

Organism: Homo sapiens
Source: Harmonizome dataset GeneRIF Biological Term Annotations
Set type: biological term
Association: gene-biological term associations from literature-supported statements describing functions of genes
Measurement: association by literature curation

SRSF protein kinase 2.  (NCBI Entrez Gene Database, 6733)

Genes (7):
- ACIN1 (apoptotic chromatin condensation inducer 1)
- AKT1 (AKT serine/threonine kinase 1)
- DDX23 (DEAD-box helicase 23)
- KAT5 (lysine acetyltransferase 5)
- SRPK1 (SRSF protein kinase 1)
- SRPK2 (SRSF protein kinase 2)
- YWHAQ (tyrosine 3-monooxygenase/tryptophan 5-monooxygenase activation protein theta)
